Organism: Homo sapiens
Source: Enrichr library ProteomicsDB 2020
Set type: proteins with high abundance in a cell line or tissue by mass spectrometry
Resource: https://www.proteomicsdb.org/

Genes (414):
ABCB10 ACAD10 ACAT1 ACOT13 ACOT2 ACOT9 ACSL3 ACSL4 ACTBL2 ACTG1 ADAT1 AHDC1 AHNAK AIFM1 ALCAM ALDH1L1 ALDH1L2 ALDH2 ALDH3B1 ALG13 ANTXR2 ANXA11 ANXA2 APMAP ARHGAP39
ARL6IP5 ARMC10 ASPH ATP10D ATP2B1 ATP2B4 ATP5F1A ATP5PO AUH B2M BARD1 BCOR BET1 BRPF3 BSG C14orf119 C8orf82 C9orf43 CALR CALU CAPG CARS2 CASZ1 CBFA2T2 CCDC126
CCDC47 CCT6B CD109 CD44 CD68 CD81 CDC42 CDCP1 CEP164 CFL2 CHCHD1 CHCHD2 CHP1 CHPF2 CISD3 CKAP4 CLDN4 CLTCL1 CMTM7 CNPY2 COL6A1 COX11 COX16 COX19 COX20
COX5A COX5B COXFA4L3 CPA4 CPD CPNE3 CPOX CRAT CROT CS CSPP1 CTSA CTSZ CYB5A CYB5B CYB5R3 CYCS CYP4F22 DCBLD2 DECR1 DEGS1 DEPDC7 DHRSX DMAC2L DMD
DMXL2 DNAJC10 DNAJC19 DOCK5 DSC1 ECE1 ECHDC3 ECI2 EGFR ELOVL1 EMP3 ENG ENTPD6 EPC1 ERG28 ERO1A ESYT1 ESYT2 EVI5 F3 FAAP100 FAM162A FAM91A1 FBXO11 FBXO21
FCER1G FILIP1L FIS1 FKBP14 FKBP2 FKBP9 FLG2 FLNC FNDC3B FUCA2 FXN FYCO1 GAA GALNT10 GALNT2 GALNT5 GATC GBA1 GFM1 GFM2 GLB1 GLRX5 GLS GLUD1 GNA11
GNA13 GNAI2 GNAI3 GNAS GNB1 GNB2 GNG12 GNS GTF2IRD1 H6PD HIBADH HINT2 HK1 HSPA9 HSPB6 HSPD1 HSPE1 HTD2 IARS2 IER3IP1 IGF2R IKBIP ITGA1 ITGA2 ITGA3
ITGAV ITGB1 ITGB8 ITM2B KDELR1 KDELR2 KDELR3 KDM6A KPNA3 KRT1 KRT10 KRT16 KRT2 KRT9 KRTCAP2 KTN1 LAMP1 LAMP2 LAMTOR1 LARP6 LGALS1 LMAN2 LMNA LMTK2 LPIN3
LRPPRC LRRC59 LRRK1 LYRM4 LYRM7 LYST MAN2A1 MAN2C1 MANF MANSC1 MANSC4 MAX MBNL2 MBOAT7 MCAM MCU MDH2 ME3 MELTF MFSD1 MGST1 MGST3 MIMS2 MMGT1 MMP14
MOGS MPC1 MPV17 MRPL12 MRPL14 MSH5 MSRB2 MT-CO2 MTCH2 MTHFD1L MXRA7 MYOF NAMPT NAT14 NCEH1 NCSTN NDEL1 NDUFA5 NDUFB11 NEB NENF NME6 NMT2 NNT NPC1
NPC1L1 NPC2 NPTN NR2F2 NRAS NRP1 NRP2 NT5E NUBPL NUDT19 NUP155 OAT OPA1 OPA3 OSTC OTUD4 P3H2 PAM16 PCK2 PCYOX1 PDCD6 PDE12 PDIA4 PDIA6 PDP1
PDSS1 PEA15 PFN2 PHF12 PHF21A PHLDA3 PITRM1 PLAU PLBD2 PLP2 PLXNA1 PNPLA8 POFUT1 POLI PON2 POR PPA2 PPIA PPIF PPWD1 PRDM2 PRDX3 PRKDC PROCR PROX1
PSAP PSENEN PTPRG PTRH2 PVR RAB11FIP4 RAB22A RAB2A RABAC1 RCN3 REEP5 REST RETSAT RGL2 RRAS RTN4 S100A10 S100A11 S100A4 SCCPDH SCP2 SDHAF2 SDHC SEC61G SELENOF
SEMA4C SENP6 SERPINE1 SEZ6L2 SFXN1 SFXN3 SIK2 SLC12A9 SLC25A13 SLC25A24 SLC25A3 SLC25A40 SLC25A6 SLC2A1 SLIRP SNCG SND1 SNX14 SOD2 SPTBN2 SREBF2 SRI SS18L2 SSBP1 SSR1
SSR4 STARD13 SUCLG1 SUMF1 SUMF2 SUMO1 SYNJ2BP SYPL1 TAB3 TACO1 TAF11 TBC1D8B TBL2 TBX3 TCHH TFB2M TFRC TGM2 THAP2 TIMM17B TIMM22 TIMM50 TIMM8A TIMM9 TMCO1
TMED10 TMEM14C TMEM167A TMEM205 TMEM223 TMEM230 TMEM43 TMEM65 TMEM70 TNRC6C TOMM20 TOMM22 TOMM7 TOMM70 TPCN1 TPP1 TRERF1 TRIM59 TRMT2B TTC21B TTC31 TUSC2 TYSND1 UBN1 UGGT2
UGT8 USP40 VAMP3 VAMP4 VAMP5 VDAC1 VDAC2 VKORC1L1 VMA21 VMA22 VMP1 WWC2 ZBTB2 ZFPL1

Gene list: Lung HOP-92 BTO:0004085 P003204
